UBIQUINONE-2
Homo sapiens, Harmonizome dataset DrugBank Drug Targets

A compound composed of the 2,3-dimethoxy-5-methylbenzoquinone nucleus common to ubiquinones; and a side chain of two isoprenoid units. (Chemical Entities of Biological Interest Ontology, CHEBI_46372)

Link: http://www.drugbank.ca/drugs/DB08690
Set type: drug
Association: protein-drug associations by manual literature curation
Measurement: association by literature curation

Genes (9):
CYC1, UQCR10, UQCR11, UQCRB, UQCRC1, UQCRC2, UQCRFS1, UQCRH, UQCRQ
